# fibroblast growth factor receptor signaling pathway involved in hemopoiesis

Organism: Homo sapiens
Source: Gene Ontology annotations
Aspect: biological process
Evidence codes: ISS sequence or structural similarity

The series of molecular signals generated as a consequence of a fibroblast growth factor receptor binding to one of its physiological ligands, which contributes to hemopoiesis.

Genes annotated directly (1):
- FGFR2 (fibroblast growth factor receptor 2): involved in, ISS

Identifier: GO:0035603
Synonyms: FGF receptor signaling pathway involved in hematopoiesis; FGFR signaling pathway involved in hematopoiesis; fibroblast growth factor receptor signaling pathway involved in hematopoiesis; fibroblast growth factor receptor signalling pathway involved in hemopoiesis
Parent terms: is a fibroblast growth factor receptor signaling pathway; part of hemopoiesis
